Organism: Caenorhabditis elegans
Source: Gene Ontology annotations
Aspect: molecular function
Evidence codes: IBA biological aspect of ancestor

Genes annotated directly (1):
- dif-1 (Protein dif-1): enables, IBA

GO term: O-acyl-L-carnitine transmembrane transporter activity
Enables the transfer of O-acyl-L-carnitine from one side of a membrane to the other. O-acyl-L-carnitine is the condensation product of a carboxylic acid and carnitine and is the transport form for a fatty acid crossing the mitochondrial membrane.
Identifier: GO:0015227
Parent terms: is a quaternary ammonium group transmembrane transporter activity
